Transcription factor: PHF1 (PHD finger protein 1)
Species: Homo sapiens
Database: ChEA3 tissue library, brain
Content: genes co-expressed with the factor in samples of this tissue

Co-expressed genes (300):
GDI1 ATN1 GRK2 BRSK1 SLC22A17 FKBP8 DNAJB2 PDZD4 CLIP2 NLGN2 KIFC2 KLC2 MTSS2 RUSF1 MAPK8IP3 ACAP3 ADGRL1 NRXN2 TLE5 TNPO2 PPP2R5B MINK1 RUSC2 TMEM59L GRINA
EEF1A2 HDAC5 SCAMP5 CLSTN3 DLG4 TESK1 PRRT2 LENG8 NYAP1 KIF1A NISCH APBB1 CACNG7 TNK2 APLP1 GGT7 LMTK3 ANAPC2 CTIF TOM1L2 SCAF1 HID1 SBF1 CLIP3 MAPK8IP1
ENO2 WBP2 SREBF2 GNB1 GPR162 PRRC2A EVI5L PIP5K1C IGSF8 SGSM2 GNAO1 FAM131B ADGRB2 AGAP3 ABCA3 ATP1A3 TMEM151B DAB2IP MAPRE3 THRA ZER1 MAP3K10 CIC GIT1 MLLT6
PPFIA3 SEPTIN5 USP20 CLSTN1 JPH4 ADD1 ARHGAP23 ABTB1 GABBR1 SNRNP70 SV2A REEP2 SH3GLB2 MAPT GNAS CEP170B ATP6AP1 RP5-1187M17.10 GOLGA7B BTBD2 MEGF8 PNPLA6 DMTN PKD1 IRF2BP1
PLD3 GSK3A MAN2C1 CNTNAP1 CADM4 PALM DUSP8 MAST1 PSAP KNDC1 ABHD8 STXBP1 LRRC4B SRCIN1 HIP1R NDRG4 SUN2 MT-ND2 SPOCK2 PPP1R9B ITM2C SYNGR1 JPH3 PLPPR2 ATP13A2
SLC8A2 RAB3A PRR36 PSD GRIK5 TMEM259 MAPK8IP2 RUNDC3A AJM1 MCF2L BSG ARHGEF25 NRBP2 ADAM11 DPP7 IQSEC3 YPEL3 PPP1R12C FAIM2 ATP6V1G2 ARFGAP1 SAMD14 CAMTA2 BIN1 IQSEC1
NUMA1 DIRAS1 ARHGEF17 MAP4 SLC9A3 ASPNAT PLEKHM2 CALCOCO1 CBX7 RGS11 SEZ6L2 PRRT1 MADD TUBGCP6 SCRT1 UNC5A PDIA2 DNM1 ACADVL ITPK1 TNXB USF2 HCN2 HDAC10 PEA15
PRKAR1B TUBB4A TMEM63C BEGAIN SLC25A23 TAOK2 MGRN1 SEPTIN3 ARHGEF4 NCDN ZC3H7B MEF2D NPDC1 ABCA2 LGI3 PHYHIP PITPNM1 FBXO44 DNAJC5 TMCC2 SYN1 PLXNB1 IQSEC2 ATP6V0E2 TRIM3
KCNC3 STX1B ARAP1 TUBG2 NAPA ATP1A1 CAMK2B TPPP MT-ND4 TMEM240 SNCB CTSF RHOB LHFPL4 ATXN7L3 INTS1 OGDHL CPLX2 MLF2 AC138969.4 RHBDL1 DGKZ FAM219A KLHDC3 SFXN3
SIRPA ZMIZ2 AP2M1 SNPH B4GAT1 ATP6V0A1 NCS1 OGFR ST6GALNAC6 DCTN1 ARHGAP33 PNCK PACSIN1 LYNX1 L1CAM DMPK SLC12A5 STMN3 MAN2A2 SPRYD3 PIANP MIB2 FBXO41 NSMF NFIX
KCTD2 PER1 ZBTB4 SYT7 HR AP2A1 NEURL4 FBXL16 KCNAB2 KCNJ9 CAMSAP3 IDUA TTBK1 NOXA1 AC255361.1 TMEM132A DTX3 ZNF358 ROGDI BCL2L2 SPTBN2 CELF3 SIN3B PRKCZ NDFIP1
ABLIM3 SCN1B CEND1 CD99L2 MAP1LC3A NDRG2 ENTPD6 TPCN1 CLPTM1 PANX2 DENND4B PSD2 PRKACA KIF3C NPIPA1 TNFSF12 PKD1P1 B3GAT1 TBC1D17 ACTR1B SYP NBL1 SPEG EPB41L1 TLE2
